Monocyte:Plasma
Homo sapiens, Enrichr library CellMarker Augmented 2021

Set type: marker genes of a cell type
Resource: http://biocc.hrbmu.edu.cn/CellMarker/

Genes (99):
ADGRE3, ADORA3, AOAH, AQP9, C1orf162, C1QA, C1QB, C1QC, C3AR1, C5AR1, CCR1, CCR5, CD14, CD163, CD300C, CD300E, CD300LB, CD300LF, CD4, CD68, CD86, CD93, CEACAM3, CEACAM4, CLEC10A,
CLEC12A, CLEC4A, CLEC5A, CLEC7A, CSF1R, CSF3R, CTSS, CYBB, FCER1G, FCGR1A, FCGR1BP, FCGR1CP, FCGR2C, FCGR3A, FCGR3B, FCN1, FGL2, FGR, FOLR2, FPR1, FPR2, FPR3, GIMAP4, HCK, HK3,
HSPA7, IGSF6, IL1RN, ITGAM, ITGAX, ITGB2, JAML, LILRA1, LILRA3, LILRA6, LILRB2, LILRB3, LRRC25, LY86, LYZ, MARCO, MNDA, MPEG1, MS4A14, MS4A4A, MS4A6A, MS4A7, NCF1C, NCF2, NFAM1,
P2RY13, PILRA, PTAFR, RNASE6, S100A12, S100A8, S100A9, SERPINA1, SIGLEC1, SIGLEC5, SIGLEC7, SIGLEC9, SIRPB2, SLAMF8, SLC11A1, SPI1, STAB1, TLR2, TLR8, TMEM176B, TREM1, TYMP, TYROBP, VSIG4
